Organism: Drosophila melanogaster
Source: Gene Ontology annotations
Aspect: biological process
Evidence codes: IBA biological aspect of ancestor; IEA electronic annotation

Genes annotated directly (1):
- l(1)G0020 (lethal (1) G0020): involved in, IBA; IEA

GO term: tRNA acetylation
The modification of tRNA structure by addition of an acetyl group to tRNA. An acetyl group is CH3CO-, derived from acetic [ethanoic] acid.
Identifier: GO:0051391
Parent terms: is a tRNA modification; is a RNA acetylation
